# amyotrophic lateral sclerosis type 19

Organism: Rattus norvegicus
Source: Rat Genome Database disease ontology annotations
Evidence codes: ISO sequence orthology

An amyotrophic lateral sclerosis that has material basis in mutation in the ERBB4 gene on chromosome 2.

Genes annotated directly (1):
- Erbb4 (erb-b2 receptor tyrosine kinase 4): ISO from OMIM; ISO from ClinVar PMID:17576681

Identifier: DOID:0060210
Synonyms: ALS19; amyotrophic lateral sclerosis 19
Parent terms: is a amyotrophic lateral sclerosis
